Organism: Homo sapiens
Source: Probes & Drugs

Targets (6):
- ALDH1A1 (aldehyde dehydrogenase 1 family member A1): biochemical pActivity 4.6
- CHRM1 (cholinergic receptor muscarinic 1): biochemical pActivity 7.75
- GAA (alpha glucosidase): biochemical pActivity 4.6
- NFKB1 (nuclear factor kappa B subunit 1): biochemical pActivity 8.46
- TDP1 (tyrosyl-DNA phosphodiesterase 1): biochemical pActivity 8.05
- TSHR (thyroid stimulating hormone receptor): biochemical pActivity 5.5

Compound: HOMOVANILLIC ACID
